Organism: Mus musculus
Source: Gene Ontology annotations
Aspect: cellular component
Further genes annotated only to more specific terms: 15658
Evidence codes: IDA direct assay; ISS sequence or structural similarity

Genes annotated directly (2):
- Prss41 (serine protease 41): located in, IDA PMID:19798924
- Slc23a1 (solute carrier family 23 (nucleobase transporters), member 1): located in, ISS

GO term: intracellular organelle
Organized structure of distinctive morphology and function, occurring within the cell. Includes the nucleus, mitochondria, plastids, vacuoles, vesicles, ribosomes and the cytoskeleton. Excludes the plasma membrane.
Identifier: GO:0043229
Parent terms: is a organelle; part of intracellular anatomical structure
Child terms with annotated genes: extrinsic component of organelle membrane (45); organelle envelope (1412); organelle subcompartment (1599); intracellular membrane-bounded organelle (14358); intracellular membraneless organelle (7003); intracellular organelle lumen (6534)
